Disease: isolated sulfite oxidase deficiency
Species: Mus musculus
Database: Alliance of Genome Resources disease annotations
Description: An inherited metabolic disorder characterized by increased sulfite in the urine with markedly decreased inorganic sulfate excretion and resulting in variable phenotypes ranging from severe early onset disease to late-onset, milder disease that has material basis in homozygous or compound heterozygous mutation in SUOX on 12q13.2.
Identifier: DOID:0111270
Synonyms: sulfite oxidase deficiency; sulfocysteinuria; SUOX-RELATED DISORDER
Parent terms: is a autosomal recessive disease; is a amino acid metabolic disorder
Evidence codes: IEA electronic annotation

Associated genes (1):
- Suox (sulfite oxidase): implicated via orthology, IEA based on SUOX (Hsa), shop (Dme)
